Organism: Homo sapiens
Source: UniBind robust binding sites (part 4 of 6)
Method: ChIP-seq peaks with a well-placed motif match, within 1000 bases of a transcription start site; from most of the collection's experiments

Genes with a site, most supported first, continued:
SMIM13, TMEM170B, ENSG00000237786, RANBP9, MYLIP, ATXN1, ENSG00000229931, STMND1, ENSG00000272269, DEK, MBOAT1, ENSG00000227803, KIAA0319, LINC02980, H4C3, H2BC4, ENSG00000291336, H4C4, HMGN4, ZNF322, ENSG00000290009, ZNF391, ZNF184, AL021918.5, H2BC15,
H2AC15, H2AC17, ENSG00000226314, ZSCAN31, ENSG00000289467, ENSG00000290051, ENSG00000286819, Z98745.2, TRIM27, HLA-F, ENSG00000225864, TRIM26, RPP21, PRR3, VARS2, TCF19, CCHCR1, HLA-C, ENSG00000288813, SNORD84, ENSG00000263020, ABHD16A, LY6G6D, HSPA1B, ENSG00000289829,
SNORD48, C2, LINC03219, ENSG00000289559, HCG25, ENSG00000289975, PFDN6, WDR46, MIR6834, TAPBP, ZBTB22, CUTA, UQCC2, LEMD2, NUDT3, ILRUN, ILRUN-AS1, SNRPC, RPL10A, TEAD3, FKBP5, SRSF3, CDKN1A, DINOL, CCDC167,
SAYSD1, KIF6, MOCS1, TUBBP9, OARD1, FOXP4, FOXP4-AS1, TAF8, MRPS10, UBR2, ATP6V0CP3, RPL7L1, CNPY3, ENSG00000287825, DNPH1, YIPF3, POLR1C, SCIRT, HSP90AB1, MCM3, ENSG00000216775, LOC730101, GSTA4, RN7SK, GCLC,
LRRC1, HMGCLL1, BEND6, SDHAF4, MIR30A, BCKDHB, IBTK, DOP1A, SNAP91, CYB5R4, SNX14, ENSG00000271793, ENSG00000213204, CFAP206, SLC35A1, ORC3, RARS2, CNR1, RNGTT, ENSG00000280277, ENSG00000289931, PNRC1-DT, PM20D2, PM20D2-AS1, MDN1,
CASP8AP2, MAP3K7, ENSG00000289081, KLHL32, TSTD3P, SIM1, PRDM1, MTRES1, PDSS2, SEC63, ENSG00000272476, CD164, AL359711.2, MICAL1, ZBTB24, ZBTB24-DT, RPF2, NT5DC1, LOC124901385, TSPYL1, MCM9, AL137009.1, HEY2-AS1, NCOA7, HINT3,
RNF146, PTPRK, ENSG00000289190, ARHGAP18, SAMD3, TMEM200A, ENPP1, STX7, RPS12, SNORD101, MTFR2, MAP3K5, IFNGR1, ARFGEF3, LOC124900217, AIG1, PEX3, ADAT2, ENSG00000276680, HYMAI, UTRN, EPM2A, AL023806.1, SHPRH, SAMD5,
TAB2, PCMT1, ULBP2, RAET1K, ULBP3, AKAP12, ZBTB2, SYNE1, CNKSR3, LOC101928868, ENSG00000288520, ARID1B, SNX9, SYNJ2, SERAC1, GTF2H5, ACAT2, SOD2-OT1, IGF2R, LOC102724087, QKI, ENSG00000270419, MPC1, ENSG00000261420, RNASET2,
ENSG00000249141, CEP43, Z94721.1, ENSG00000272980, Z94721.3, LINC01558, FRMD1, PHF10, AL354892.1, LINC00574, AC073957.2, CHLSN, AC102953.2, INTS1, PSMG3, PSMG3-AS1, ELFN1, ELFN1-AS1, LFNG, MIR4648, BRAT1, GNA12, ENSG00000287541, WIPI2, ENSG00000290091,
AC006483.2, FSCN1, RNF216, ENSG00000235944, ENSG00000291099, ENSG00000290835, MIOS, ENSG00000272894, RPA3, UMAD1, ENSG00000283549, ICA1, ENSG00000229970, ENSG00000244239, Metazoa_SRP, ITGB8, HYCC1, MALSU1, CYCS, NFE2L3, ENSG00000253552, HOXA4, HOXA3, HOXA5, HOXA-AS3,
ENSG00000272801, ENSG00000273433, HOXA9, MIR196B, HOXA10, HOXA13, ENSG00000243766, ENSG00000276609, TAX1BP1, TAX1BP1-AS1, CREB5, CPVL, SCRN1, ENSG00000227014, PLEKHA8, MIR550A1, MIR550B1, MINDY4, AVL9, LSM5, RP9P, EPDR1, MPLKIP, SUGCT, ENSG00000290065,
BLVRA, LINC00957, ENSG00000285596, ENSG00000290758, POLM, ZMIZ2, H2AZ2-DT, MYO1G, FASTKD4, UPP1, LANCL2, CHCHD2, LINC03006, ENSG00000272693, ASL, CRCP, ENSG00000290090, TPST1, KCTD7, ENSG00000284461, RABGEF1, AC027644.3, SBDS, ENSG00000291153, PMS2P4,
SBDSP1, POM121, AC211476.2, PMS2P7, STAG3L3, FZD9, BCL7B, EIF4H, GTF2I, HIP1, POR, MIR4651, CCDC146, ENSG00000214439, ENSG00000291121, PTPN12, PHTF2, TMEM60, MAGI2-AS3, MAGI2, CACNA2D1, SEMA3D, DMTF1, DMTF1-AS1, TMEM243,
RUNDC3B, DBF4, SLC25A40, ADAM22, CYP51A1, CYP51A1-AS1, GATAD1, TMBIM7P, CASD1, PDK4, ENSG00000231170, DYNC1I1, DLX6, BRI3, SMURF1, ARPC1A, ENSG00000284292, LOC105375421, ARPC1B, PDAP1, BUD31, ZNF789, ZNF655, ENSG00000272647, GAL3ST4,
PMS2P1, ENSG00000272752, ENSG00000290682, AC092849.2, AGFG2, GIGYF1, EPHB4, TRIP6, MIR6875, PLOD3, ZNHIT1, SH2B2, DUS4L, COG5, DUS4L-BCAP29, BCAP29, AC004839.2, DLD, TMEM168, CAPZA2, IQUB, NDUFA5, POT1, ENSG00000224897, GCC1,
CALU, CCDC136, TSPAN33, ZC3HC1, KLF14, MKLN1-AS, RNU6-92P, SLC35B4, ENSG00000273297, AKR1B1, WDR91, IFT56, FMC1, FMC1-LUC7L2, TBXAS1, HIPK2, KDM7A, KDM7A-DT, AGK, AGK-DT, EPHB6, TCAF1, CUL1, AC005229.4, ZNF786,
ZNF783, LOC155060, ZNF767P, ZNF862, REPIN1, SMARCD3, AC005486.1, ENSG00000239911, GALNT11, KMT2C, FABP5P3, PAXIP1, PAXIP1-DT, HTR5A, INSIG1-DT, EN2, EN2-DT, RBM33, RBM33-DT, AC009403.2, LMBR1, NOM1, MNX1, ENSG00000243479, AC004975.2,
MYOM2, ERI1, TDH-AS1, AF131216.5, GATA4, FAM86B1, AC145124.1, DLC1, ZDHHC2, MTMR7, MTUS1-DT, REEP4, SLC39A14, PPP3CC, SORBS3, CCAR2, LOC105379321, TNFRSF10B, TNFRSF10B-AS1, LOXL2, DOCK5, KCTD9, CDCA2, TRIM35, PTK2B,
CLU, PBK, LOC100130612, ELP3, ZNF395, INTS9, HMBOX1, SARAF, AC044849.1, GSR, MAK16, RNF122, LNCMB2, RAB11FIP1, ASH2L, BAG4, LSM1, GPAT4, ENSG00000253133, ANK1, KAT6A, ENSG00000289603, THAP1, ENSG00000286837, HGSNAT,
SPIDR, UBE2V2, ALKAL1, ATP6V1H, RGS20, MRPL15, CHCHD7, PLAG1, TOX-DT, TOX, CA8, CHD7, MIR4470, RRS1, RRS1-DT, ENSG00000245910, AC021785.1, TRAM1, LACTB2-AS1, ELOC, JPH1, CASC9, TPD52, MIR5708, AC012533.1,
FABP5, ENSG00000254027, SNX16, LINC02235, E2F5, AC011773.1, ENSG00000260493, CA2, ENSG00000253549, RIPK2, PARAIL, NBN, TMEM64, GEM, SDC2, RPL30, ENSG00000288752, ERICH5, STK3, OSR2, AC016877.3, POLR2K, RNF19A, ANKRD46, ENSG00000253395,
ENSG00000253582, EMC2, EBAG9, EBAG9UORF, DEPTOR, ENSG00000245330, SQLE, SQLE-DT, LRATD2, MYC, ST3GAL1, ENSG00000261220, KHDRBS3, AC040914.1, PTK2, LOC124900270, ARC, AC108002.1, LY6S, ZFP41, ENSG00000264668, ZNF696, ENSG00000272172, PYCR3, SACK1H,
ENSG00000254973, GRINA, MROH1, DGAT1, ZFTRAF1, SLC33A2, RECQL4, LRRC14, C8orf82, COMMD5, ZNF252P-AS1, ZNF252P, C8orf33, SMARCA2, RFX3, ENSG00000232104, ENSG00000288963, RANBP6, GLDC, MAHAC, CCDC171, CNTLN, KLHL9, ENSG00000277653, AL161628.1,
TUSC1, IFT74, SMU1, NFX1, ENSG00000231991, DNAI1, FAM219A, RPP25L, IL11RA, FANCG, PIGO, PIGO-AS1, TESK1, ENSG00000288586, GLIPR2, AL512604.3, EBLN3P, EXOSC3, SLC25A51, ALDH1B1, ENSG00000180071, ENSG00000204860, FRG1HP, ABHD17B, C9orf85,
ZFAND5, ENSG00000288865, NMRK1, OSTF1, VPS13A-AS1, CEP78, ENSG00000289440, TLE4, IDNK, UBQLN1, UBQLN1-AS1, QNG1, AL353743.2, KIF27P2, NAA35, LINC02893, ENSG00000219928, CDK20, GADD45G, ENSG00000285907, DIRAS2, AUH, SPTLC1, IPPK, ANKRD19P,
LOC101929748, ENSG00000288271, AL161729.1, HABP4, CDC14B, SLC71A3P, NR4A3, ERP44, INVS, KLF4, TMEM245, WDR31, ENSG00000282897, KIF12, WHRN, TMEM268, TTLL11, PDCL, ZBTB26, DENND1A, NR6A1, RABEPK, LMX1B, LMX1B-DT, ZBTB43,
LRSAM1, RPL12, NIBAN2, STXBP1, TOR2A, MIR4672, EEIG1, PTGES2, PTGES2-DT, GOLGA2, SWI5, TRUB2, COQ4, DYNC2I2, ENSG00000234705, SH3GLB2, LOC124900275, TOR1A, C9orf78, USP20, GPR107, ENSG00000289226, ABL1, PRRC2B, GTF3C5,
LOC105376306, SURF1, SURF2, BRD3, NACC2, TMEM141, ENSG00000272896, ENSG00000288873, EDF1, ENSG00000148362, NPDC1, SAPCD2, TMEM203, NDOR1, RNF229, TUBB4B, PPP2R3B, AL732314.6, AL672277.1, TBL1X, TMSB4X, TCEANC, ACE2, ZRSR2, AP1S2,
TXLNG, NHS, PPEF1, PRDX4, ACOT9, KLHL15, ZFX, ZFX-AS1, TAB3, TMEM47, ENSG00000238123, CXorf38, CHST7, NDUFB11, RBM10, ZNF41, ENSG00000196741, ELK1, WAS, AC231533.1, HDAC6, PIM2, RNU6-722P, PRAF2, ENSG00000288053,
ENSG00000289245, MAGIX, PPP1R3F, ENSG00000286181, ENSG00000290184, FAM156A, HUWE1, WNK3, GNL3L, VCF2, SPIN4, MSN, DLG3, RPS4X, SYTL4, CSTF2, TRMT2B, CENPI, ARMCX6, ZMAT1, TCEAL1, ZCCHC18, RADX, TSC22D3, NCBP2L,
IRS4, ENSG00000237863, NXT2, TMEM164, LONRF3, PGRMC1, SEPTIN6, ENSG00000279601, UPF3B, ENSG00000282933, MCTS1, C1GALT1C1, THOC2, SMARCA1, ENSG00000235189, BCORL1, ZNF280C, SLC25A14, ENOX2, ENSG00000228089, STK26, GPC4, HPRT1, PABIR3, PABIR2,
SMIM10, SMIM10L2A, MMGT1, SLC9A6, ZIC3, TMEM185A, HMGB3, VMA21, AF274853.1, NSDHL, CETN2, LOC105373373, DUSP9, L1CAM, ARHGAP4, GDI1, LAGE3, FAM3A, CMC4, BRCC3, MTCP1, RAB39B, SPRY3, RNF223, LINC01342,
SSU72, SSU72-AS1, CDK11B, FO704657.1, PRKCZ, PRKCZ-DT, PANK4, AL008733.1, ENSG00000287828, MEGF6, TP73, GPR153, ZBTB48, DNAJC11, ERRFI1, PIK3CD, CENPS, CENPS-CORT, AL139424.1, SRM, MTOR, VPS13D, FHAD1, ZBTB17, EPHA2,
FBXO42, NECAP2, ATP13A2, ENSG00000288636, LOC124903871, DDOST, SH2D5, AL663074.1, NBPF3, E2F2, ELOA, PITHD1, ELOA-AS1, ENSG00000232298, NIPAL3, ENSG00000284657, RHCE, LDLRAP1, PAQR7, ENSG00000223624, SLC30A2, ZNF593, SLC9A1, WDTC1, ENSG00000224311,
STX12, AL020997.2, SMPDL3B, XKR8, AL512288.1, PHACTR4, ENSG00000229388, ENSG00000225142, SNRNP40, ZCCHC17, HCRTR1, PEF1, ENSG00000235790, AC114488.3, AL136115.1, TXLNA, ENSG00000290045, LCK, AC114489.1, HPCA, TMEM54, ENSG00000278966, AZIN2, ZSCAN20, TMEM35B,
ENSG00000284773, AL139286.2, MAP7D1, EVA1B, OSCP1, SF3A3, FHL3, MYCBP, NDUFS5, MACF1, PPIEL, PABPC4, HEYL, PPIE, LOC130932201, TRIT1, MYCL, PPT1, ZNF684, KCNQ4, CTPS1, CCDC30, YBX1, ENSG00000285728, ATP6V0CP4,
CDC20, CDC20-DT, KDM4A, ENSG00000284989, ST3GAL3, ENSG00000236200, IPO13, ENSG00000288573, ATP6V0B, ENSG00000285649, SLC6A9, ERI3, DYNLT4, ENSG00000290041, TMEM69, LRRC41, UQCRH, CYP4X1, RNF11, OSBPL9, AL513218.2, ZYG11B, GLIS1, NDC1, YIPF1,
TMEM59, MRPL37, CYB5R5, LINC01767, PLPP3, PRKAA2, DAB1, ENSG00000237352, PATJ, ENSG00000271200, ENSG00000237163, MIR6068, ITGB3BP, EFCAB7, CACHD1, LRRC40, PTGER3, ENSG00000235079, AL513166.1, AK5, DNAJB4, AC103591.3, SAMD13, CTBS, ENSG00000284882,
ENSG00000289881, DDAH1, HS2ST1, SELENOF, ENSG00000267561, GBP3, HFM1, RPL5, ENSG00000224093, ARHGAP29, ALG14, FRRS1, SLC35A3, AC118553.1, ENSG00000283761, DBT, ENSG00000230287, DPH5, DPH5-DT, RNPC3, RNPC3-DT, PRMT6, NTNG1, ENSG00000289612, EEIG2,
PRPF38B, ENSG00000290126, TMEM167B, TMEM167B-DT, MYBPHL, SORT1, GNAT2, GSTM3, STRIP1, LOC105378895, KCNC4, KCNC4-DT, SLC16A4, WDR77, ATP5PB, DDX20, LOC101928718, LINC01750, AL591742.2, SLC22A15, AL390066.1, CD101-AS1, WDR3, GDAP2, AL359915.1,
LINC01780, NBPF15, RNVU1-2A, RNVU1-14, AC245014.3, AC245014.1, GPHRA, NBPF25P, PDZK1, POLR3C, RNF115, ANKRD35, ENSG00000244619, NBPF12, GJA8, GPHRB, RNVU1-7, NBPF11, RNVU1-22, H2AC20, H2BC21, SV2A, VPS45, ENSG00000285184, TARS2,
MIR4257, CERS2, ANXA9, C1orf56, LYSMD1, ENSG00000163156, SELENBP1, CELF3, TDRKH, TDRKH-AS1, C2CD4D, AL450992.3, S100A1, S100A13, DENND4B, ENSG00000289935, AL358472.4, ENSG00000285779, HAX1, ATP8B2, IL6R, KCNN3, FLAD1, THBS3, MTX1,
SCAMP3, ENSG00000227773, ASH1L, ENSG00000203761, GON4L, SYT11, KHDC4, ARHGEF2, ARHGEF2-AS2, SSR2, LOC105371729, TMEM79, SMG5, AL590666.4, MRPL24, NTRK1, ARHGEF11, KIRREL1, ENSG00000226520, SNHG28, LOC124904434, DCAF8-DT, RPSAP18, ENSG00000228917, SDHC,
AL592295.4, AL592295.5, C1orf226, DUTP6, CD247, AL359962.3, SCYL3, KLHL20, DARS2, CENPL, CACYBP, LOC105371622, TOR1AIP2, ENSG00000230124, RGS16, AL354953.1, AL137800.1, RGL1, ARPC5, COLGALT2, PTGS2, ENSG00000273129, RGS2, C1orf53, LHX9,
KIF21B, AL358473.1, PPP1R12B, SYT2, ACTG1P25, ENSG00000291234, PPFIA4, BTG2, ZC3H11A, ZBED6, SNRPE, LOC105371689, PLEKHA6, NFASC, AC096675.1, RBBP5, MIR135B, LEMD1, CDK18, PFKFB2, PLXNA2, C1orf74, SYT14, RNU5A-8P, KCNH1,
ENSG00000234233, SLC30A1, LPGAT1, LPGAT1-AS1, ENSG00000237980, ANGEL2, PROX1-AS1, PROX1, CENPF, KCTD3, TGFB2, ENSG00000232480, SLC30A10, EPRS1, IARS2, RAB3GAP2, MARK1, MTARC2, TAF1A, TAF1A-AS1, LOC101927143, EPHX1, STUM, LOC124904530, LOC124904535,
H2AC25, H2BC26, RNA5S17, RHOU, RNU6-180P, RN7SKP276, RNA5SP78, GALNT2, ENSG00000224407, CAPN9, TRIM67, SPRTN, EXOC8, EGLN1, PCNX2, ENSG00000251508, LOC124904553, ENSG00000282097, LINC01132, ARID4B, GGPS1, TBCE, LOC124904559, LYST, HEATR1,
FMN2, RNU5F-8P, DESI2, ZNF695, ZNF669, ENSG00000286747, ENSG00000290683, ZNF496, ZNF496-DT, ENSG00000289728, TRIM58, SH3BP5L, MIR3124, PGBD2, LARP4B, GTPBP4, AL359878.1, ENSG00000234556, PFKP, NET1, LOC105376380, AL390294.1, AL390835.1, USP6NL, USP6NL-AS1,
ECHDC3, CDC123, NUDT5, RNU6ATAC39P, OPTN, ENSG00000289266, BEND7, PRPF18, HACD1, CACNB2, MALRD1, LINC02643, DNAJC1, BMI1, AL158211.3, AL513128.3, AL356113.1, PRTFDC1, AL512598.1, ENSG00000285859, GPR158, MKX, ODAD2, AL390866.1, WAC,
ENSG00000254635, RNU6-1067P, SVIL-AS1, LOC105376473, MIR7162, AL359546.1, ZEB1-AS1, EPC1, EPC1-AS1, ENSG00000233825, NRP1, PARD3, CUL2, ZNF248, ENSG00000236514, ZNF33A, ENSG00000290535, SEPTIN7P9, RET, FXYD4, ZNF239, RASSF4, TMEM72-AS1, AL353801.3, ZNF488,
ENSG00000226964, ARHGAP22, AC068898.1, AC060234.1, CHAT, C10orf53, CSTF2T, IPMK, PHYHIPL, CCDC6, ANK3, ENSG00000289834, ARID5B, EGR2, RPL21P92, RNU6-1250P, PBLD, SUPV3L1, ENSG00000235645, MACROH2A2, AIFM2, PRF1, UNC5B-AS1, SLC29A3, ENSG00000289592,
SPOCK2, NUDT13, ENSG00000288559, USP54, SEC24C, LOC124902453, CHCHD1, ENSG00000288823, ZSWIM8, AC063962.1, DUSP13B, AC010997.3, ZNF503-AS1, DLG5, ENSG00000233871, RPS24, LINC00856, ZMIZ1, MAT1A, PRXL2A, CDHR1, CCSER2, GRID1, LDB3, ENSG00000271880,
ENSG00000272734, AL136982.7, KLLN, MLDHR, PANK1-AS1, RPP30, PCGF5, TNKS2, TNKS2-DT, BTAF1, CYP26A1, MYOF, FRA10AC1, PLCE1, TBC1D12, ALDH18A1, ENTPD1-AS1, CCNJ, TM9SF3, PIK3AP1, ARHGAP19, ARHGAP19-SLIT1, AL355490.2, RRP12, ZDHHC16,
EXOSC1, MORN4, PYROXD2, COX15, CUTC, ENSG00000285932, DNMBP, CHUK, ENSG00000227492, BLOC1S2, NDUFB8, ENSG00000255339, PAX2, MRPL43, TWNK, LBX1-AS1, LINC03191, FBXW4, FGF8, NPM3, FBXL15, SLC68A1, ENSG00000272933, NT5C2, ENSG00000234699,
ITPRIP, AL360182.2, SMNDC1, DUSP5, ADRA2A, CCDC186, MIR2110, ABLIM1, LOC107984273, HSPA12A, ENO4, EMX2, EMX2OS, LINC03036, DENND10, SFXN4, GRK5, BAG3, SEC23IP, LHPP, ABRAXAS2, BCCIP, UROS, DOCK1, MKI67,
AL354950.2, ENSG00000235010, DPYSL4, PWWP2B, ADGRA1, UTF1, MIR202HG, MIR202, ENSG00000254536, MIR6743, SIRT3, PSMD13, IFITM1, AC136475.9, MIR210, MIR210HG, IRF7, TMEM80, DEAF1, PIDD1, AP006623.1, TOLLIP, TOLLIP-DT, BRSK2, DUSP8,
KRTAP5-AS1, IGF2, MRGPRG-AS1, RHOG, ARFIP2, TIMM10B, ENSG00000283977, EIF3F, STK33, ENSG00000255159, TMEM9B, ENSG00000254860, DENND5A, IPO7, ENSG00000289518, SWAP70, LINC02709, GALNT18, ENSG00000290957, NCR3LG1, AC124798.2, SAAL1, ENSG00000255254, SPTY2D1, TMEM86A,
PTPN5, PRMT3, LGR4, LIN7C, BDNF-AS, MPPED2, PAX6, QSER1, LOC101929918, PDHX, APIP, TRIM44, TTC17, AC087276.2, AC068205.2, EXT2, ALX4, ENSG00000254427, PEX16, CREB3L1, AMBRA1, CKAP5, LRP4-AS1, MADD-AS1, KBTBD4,
NDUFS3, FNBP4, NUP160, PTPRJ, SLC43A1, SELENOH, ENSG00000254732, LPXN, ZFP91, ENSG00000255073, GLYATL1-AS1, DTX4, PATL1, AP000640.1, VPS37C, SYT7, LOC101927495, MYRF, FADS1, MIR1908, RAB3IL1, INCENP, AP002793.1, AHNAK, GANAB,
INTS5, LBHD1, UQCC3, TTC9C, TMEM223, MIR6514, WDR74, ZFTA, MARK2, RCOR2, FLRT1, AP000721.2, ENSG00000288852, RPS6KA4, TIGD3, ENSG00000289231, NEAT1, FAUP4, ENSG00000289259, SIPA1, BANF1, EIF1AD, AP006287.2, YIF1A, AP001107.5,
NPAS4, MRPL11, RBM4B, MIR3163, ANKRD13D, CORO1B, NDUFV1, NDUFV1-DT, ENSG00000231793, TCIRG1, ENSG00000289908, CHKA, ENSG00000255236, C11orf24, LOC105369363, TESMIN, CPT1A, IGHMBP2, MRPL21, TPCN2, FADD, CTTN, ENSG00000246889, FOLR3, FOLR1,
INPPL1, RELT, MRPL48, LOC100421622, P4HA3, P4HA3-AS1, ENSG00000255136, MAP6, EMSY, PAK1, AP003680.1, NDUFC2, NDUFC2-KCTD14, ALG8, KCTD21-AS1, GAB2, NARS2, DDIAS, CCDC83, ENSG00000279742, AP000722.1, ENSG00000245552, MTMR2, ENSG00000270868, DCUN1D5,
MSANTD4, NPAT, ATM, ALG9, NCAM1-AS2, TTC12, TTC12-DT, DRD2, ZBTB16, NNMT, RBM7, C11orf71, ENSG00000255663, ENSG00000256717, ENSG00000279771, PCSK7, RNF214, BACE1-AS, BACE1, AP000757.2, IL10RA, SCN2B, TMEM25, TTC36-AS1, DDX6,
AP004609.3, HMBS, ABCG4, NLRX1, ESAM-AS1, AP001893.3, TIRAP, ST3GAL4, KCNJ5, BARX2, PRDM10, PRDM10-DT, ZBTB44-DT, ZBTB44, IGSF9B, JAM3, KDM5A, WNK1, ADIPOR2, CACNA2D4, AC005342.2, ITFG2, ENSG00000258325, AC125807.2, AC005865.2,
CCND2, ENSG00000285901, NTF3, PLEKHG6, LTBR, GPR162, ENO2, ATN1, PTPN6, U47924.1, PHC1, AC006581.2, M6PR, LINC00612, A2M-AS1, KLRK1-AS1, PRB1, ETV6, AC092112.1, RERG, PDE3A, RASSF8, RASSF8-AS1, AC022509.3, ITPR2,
BMAL2, ENSG00000291250, DENND5B, YAF2, TWF1, ENSG00000273015, SLC38A2-AS1, ENDOU, HDAC7, AC121338.1, TMEM106C, ENSG00000279840, CCDC184, CCNT1, RND1, TUBA1B, DNAJC22, RACGAP1, COX14, AC074032.1, TMT1A, ENSG00000289695, RNU6-87P, LETMD1, DAZAP2,
KRT8, ENSG00000277994, HOXC11, HOXC10, HOXC6, AC023794.6, NFE2, COPZ1, ZNF385A, AC079313.2, ITGA5, PPP1R1A, BLOC1S1, ENSG00000258311, PYM1, DGKA, ANKRD52, TIMELESS, GLS2, ENSG00000285528, ATP5F1B, NACA, NEMP1, ARHGAP9, MARS1,
LRIG3, LRIG3-DT, AVPR1A, TBK1, AC135279.4, RASSF3-AS1, HMGA2, RNA5SP362, ENSG00000225422, HELB, NUP107, LOC100507250, SLC35E3, CPSF6, AC078922.1, FAABTP, TBC1D15, TPH2, TRHDE, CAPS2, BBS10, PPFIA2, TMTC2, SLC6A15, LOC100129589,
TMTC3, CEP290, CDK17, RNU4-41P, LINC02453, BLTP3B, HSP90B1, TTC41P, MIR3652, TXNRD1, SLC41A2, APPL2, AC078874.1, RFX4, MTERF2, PWP1, ENSG00000258072, FICD, LINC01498, ANAPC7, PPTC7, ENSG00000257767, ALDH2, SLC8B1, ENSG00000257359,
AC078880.4, MIR4472-2, RFC5, WSB2, SUDS3, LOC124903031, PRKAB1, PRKAB1-AS1, COX6A1, ENSG00000111780, CABP1-DT, KDM2B, ENSG00000256742, AC084018.2, ENSG00000289831, ZCCHC8, AC127002.2, HIP1R, VPS37B, CDK2AP1, SNRNP35, GTF2H3, EIF2B1, TCTN2, ATP6V0A2,
ZNF664, ENSG00000274874, TMEM132B, ENSG00000279581, P2RX2, ZNF26, GJA3, EEF1AKMT1, MICU2, SACS, NUP58, AL590787.1, WASF3, USP12, ENSG00000230641, PAN3, ENSG00000261485, FLT1, ENSG00000279393, MTUS2, AL353648.1, AL138708.1, ENSG00000237637, PDS5B, SMAD9,
SUPT20H, UFM1, LINC00571, FREM2, KBTBD6, KBTBD6-DT, MTRF1, NAA16, LOC105370174, VWA8, VWA8-AS1, AKAP11, ENOX1, AL162713.1, ENSG00000277831, RUBCNL, SUCLA2-AS1, MED4, CAB39L, SETDB2, EBPL, SPRYD7, RPS4XP16, NEK5, LOC101929657,
ENSG00000244471, PCDH17, DIAPH3, DACH1, AC000403.1, POU4F1, OBI1, GPC6, AL354811.1, LINC00391, SOX21, SOX21-AS1, FARP1, CALM2P4, UBAC2, UBAC2-AS1, PCCA, ENSG00000274605, TMTC4, ERCC5, AL161431.1, LINC00354, LAMP1, TFDP1, GAS6,
CHAMP1, NDRG2, TMEM253, TOX4, RAB2B, METTL3, SALL2, DAD1, C14orf93, CDH24, LOC105370705, PPP1R3E, AP1G2, DHRS4L2, DHRS4L1, CARMIL3, ADCY4, FOXG1, LINC01551, AP4S1, STRN3, HECTD1, DTD2, ENSG00000203546, RNU6-7,
AL161665.2, RNU6-8, SPTSSA, SNX6, PSMA6, MBIP, AL132857.1, PAX9, MIR4503, MIPOL1, TTC6, PNN-AS1, KLHL28, TOGARAM1, FKBP3, DNAAF2, ENSG00000214900, TMX1, DDHD1, DDHD1-DT, SAMD4A, GCH1, ATG14, KTN1, KTN1-AS1,
PELI2, AL138995.1, ARMH4, DAAM1, CCDC175, DHRS7, ENSG00000270912, SYNE2, SPTB, ENSG00000288779, GPX2, FUT8, GPHN, RN7SL108P, DCAF5, EXD2, LOC646548, TTC9, TTC9-DT, ENSG00000259115, ENSG00000275630, PCNX1, AC004825.2, RNU6-240P, LTBP2,
DLST, TTLL5, ERG28, TGFB3, ENSG00000258569, AC007686.4, LINC02288, AHSA1, VIPAS39, ADCK1, AL162171.1, EFCAB11, ENSG00000259053, PSMC1, LINC02321, DGLUCY, TRIP11, NDUFB1, BTBD7, UNC79, AL132642.1, IFI27L2, SYNE3, BDKRB1, ATG2B,
GSKIP, MIR151B, DEGS2, ENSG00000258982, YY1, SLC25A29, LINC02323, ENSG00000289862, AL132801.1, CDC42BPB, ENSG00000289207, ENSG00000259775, MARK3, CKB, AL049840.4, LINC02280, ZBTB42, VESTAR, JAG2, NUDT14, ENSG00000257622, BTBD6, ENSG00000257341, NIPA2, CYFIP1,
UBE3A, TJP1, ENSG00000259720, NOP10, NUTM1, ENSG00000259280, BUB1B, ANKRD63, INAFM2, KNSTRN, IVD, BAHD1, RPUSD2, RAD51, RAD51-AS1, DNAJC17, ZFYVE19, RHOV, ENSG00000274798, VPS18, DLL4, OIP5-AS1, RTF1, RPAP1, LOC105370791,
MAPKBP1, TMEM62, MAPDA, SERINC4, HYPK, WDR76, CTDSPL2, ENSG00000259595, SHF, AC051619.8, SLC28A2-AS1, AC051619.11, SLC30A4, BLOC1S6, ENSG00000260170, AC090527.3, CEP152, ENSG00000259700, GALK2, LEO1, AC023906.3, GNB5, ENSG00000259577, MYO5A, CCPG1,
PIERCE2, PYGO1, ENSG00000285805, SLTM, ENSG00000259238, FOXB1, ENSG00000289162, ENSG00000240163, ICE2, RORA-AS1, RORA, AC009560.1, C2CD4A, HERC1, SNX1, PPIB, SPG21, AC013553.3, AC013553.4, MEGF11, SNAPC5, MIR4512, SMAD6, MAP2K5, MAP2K5-DT,
SKOR1, CORO2B, LARP6, THAP10, NR2E3, HEXA, HEXA-AS1, ENSG00000260729, NPTN, CD276, LOXL1, LOXL1-AS1, ISLR2, ISLR, ENSG00000277718, ENSG00000260103, AC012435.3, CSK, MIR4513, ENSG00000260235, TMEM266, ISL2, LOC105370906, ENSG00000280359, ADAMTS7,
TMED3, MINAR1, ENSG00000259642, AC015871.4, CEMIP, MEX3B, ENSG00000260836, SNHG21, AC105339.6, RAMAC, ENSG00000260608, SH3GL3, UBE2Q2P1, LINC00933, WDR73, ZNF592, ENSG00000259350, KIF7, MESP1, ZNF710, HDDC3, ST8SIA2, NR2F2, ARRDC4, IGF1R,
LUNAR1, MEF2A, ALDH1A3-AS1, ENSG00000259755, CHSY1, SELENOS, SNRPA1, SNRPA1-DT, PCSK6, NPRL3, PGAP6, RPL23AP5, DECR2, RAB11FIP3, MIR5587, ENSG00000282907, WFIKKN1, Z97653.1, MSLNL, AC009041.1, TSR3, GNPTG, UQCC4, TELO2, JPT2,
LINC00254, ENSG00000289722, RN7SL219P, NHERF2, RAB26, TRAF7, SNORD60, SNHG19, ENSG00000281010, DNASE1L2, AC009065.1, NTN3, PDPK1, ENSG00000260565, ELOB, AC092117.1, FLYWCH1, AC004233.3, CLDN6, IL32, AC108134.2, ZNF597, ENSG00000263212, TRAP1, ADCY9,
ENSG00000280063, PAM16, DNAJA3, ZNF500, ENSG00000285952, ALG1, EMP2, DEXI, AC007220.1, SOCS1, SNX29, RRN3, ENSG00000260735, ENSG00000280429, CEP20, ENSG00000260430, GDE1, GPRC5B, LYRM1, DCUN1D3, SMG1P1, RRN3P3, ENSG00000291060, USP31, COG7,
LOC124903667, CCNYL7, RBBP6, ARHGAP17, ENSG00000260714, AC133552.5, LOC100128079, SBK1, LOC124903670, SGF29, AC020765.2, AC145285.6, AC133550.3, ENSG00000290680, QPRT, PRRT2, ENSG00000280893, MVP, PPP4C, GDPD3, CORO1A, ENSG00000261416, CD2BP2, ENSG00000260219, RNU6-1043P,
PHKG2, ZNF629, MIR762HG, MIR4519, ORAI3, TGFB1I1, ENSG00000280132, ZNF267, AC023824.1, LOC112268173, ENSG00000260782, NETO2, ENSG00000260281, N4BP1, ENSG00000289119, GNAO1, GNAO1-DT, AMFR, MT1F, CPNE2, ENSG00000260148, RSPRY1, PSME3IP1, ADGRG1, NDRG4,
GOT2, ENSG00000245768, ENSG00000260851, AC010542.4, CMTM4, AC018557.1, PDP2, CBFB, E2F4, ATP6V0D1, ATP6V0D1-DT, CARMIL2, GFOD2, PSKH1, DPEP2NB, NFATC3, SMPD3, AC099521.3, CDH1, TANGO6, HAS3, VPS4A, CYB5B, AARS1, ENSG00000260537,
DDX19A, DDX19A-DT, IL34, VAC14, ZNF23, ENSG00000247324, PHLPP2, DHODH, ZFHX3-AS1, LINC01572, ZFHX3, GLG1, FA2H, TMEM170A, ENSG00000261717, TMEM231, AC025287.2, GABARAPL2, KARS1, ENSG00000166848, MAF, USP10, AC025280.2, KIAA0513, ENSG00000289551,
LINC02139, CLMB, ENSG00000268505, LINC01082, ENSG00000279142, ENSG00000289423, AC134312.1, ENSG00000289563, ZC3H18, ENSG00000289151, MVD, SNAI3-AS1, CTU2, PIEZO1, LOC101927793, RNU6-430P, DBNDD1, DRC4, TLCD3A, LOC101927727, ABR, SLC43A2, TLCD2, MIR22, RPA1,
SMYD4, RTN4RL1, MIR212, MIR132, METTL16, RAP1GAP2, P2RX1, RN7SL774P, ENSG00000229782, GLTPD2, ENSG00000262678, ZNF232, ZNF232-AS1, RABEP1, ENSG00000267047, ENSG00000267532, ENSG00000279812, YBX2, TMEM95, CHRNB1, CD68, MPDU1, MPDU1-AS1, TMEM88, ENSG00000280046,
TMEM107, ENSG00000266824, MIR4521, BORCS6, MYH10, GAS7, SCO1, ADPRM, AC015908.2, ENSG00000289964, ZNF18, ENSG00000289910, MAP2K4, RPL21P122, AC005224.1, TVP23C, TVP23C-CDRT4, PIGL, CENPV, RAI1, MYO15A, ENSG00000289213, ENSG00000265185, AC004448.1, ALDH3A1,
SPECC1-DT, ENSG00000289453, MAP2K3, NOS2, SLC46A1, AC015917.2, SPAG5, ENSG00000227543, BLTP2, ERAL1, DHRS13, AC104564.3, GIT1, RNU6-920P, RNF135, AC138207.4, MIR193A, UTP6, SUZ12, LRRC37B, ENSG00000264300, ENSG00000277511, RHBDL3, C17orf75, ZNF207,
MIR632, TMEM132E, TMEM132E-DT, LIG3, ZNHIT3, DHRS11, LHX1-DT, TADA2A, DUSP14, ENSG00000289110, MIR4734, AC006449.6, MLLT6, CISD3, CWC25, MIR4727, RDM1P5, CACNB1, CDK12, ORMDL3, LRRC3C, AC090844.2, GSDMA, PSMD3, MED24,
CASC3, MIR6867, KRT36, AC019349.1, ENSG00000278954, P3H4, FKBP10, NT5C3B, ZNF385C, GHDC, HSD17B1, PLEKHH3, RNU6-287P, IFI35, ENSG00000267340, RNU2-1, LINC00910, ENSG00000288909, DHX8, MEOX1, ENSG00000261514, LSM12, HROB, AC003102.1, ENSG00000288877,
FAM171A2, MEIOC, CCDC43, ENSG00000279879, GJC1, C1QL1, HEXIM2-AS2, ENSG00000264589, MAPT-IT1, GOSR2, ENSG00000261886, ENSG00000262633, ENSG00000291209, ITGB3, ENSG00000259753, KPNB1-DT, TBX21, PNPO, ENSG00000234494, AC018521.4, HOXB2, HOXB-AS1, AC103702.1, HOXB5, HOXB6,
HOXB8, HOXB9, SNF8, ENSG00000289021, IGF2BP1, AC091133.3, SLC35B1, AC015795.1, DLX3, AC009720.1, SAMD14, PPP1R9B, COL1A1, ENSG00000249406, MRPL27, EME1, ENSG00000253102, LINC02071, AC005823.1, TMEM100, ANKFN1, ENSG00000262408, MSI2, LOC101927557, AC015813.4,
ENSG00000279069, DYNLL2, DYNLL2-DT, SEPTIN4, ENSG00000290039, ENSG00000271063, PPM1D, CYB561, TACO1, PSMC5, FTSJ3, SMARCD2, GNA13, AC006947.1, ENSG00000289877, ENSG00000266473, PSMD12, ENSG00000237854, LOC124904048, ENSG00000291214, AC007780.1, SOX9, SOX9-AS1, LINC02003, CDC42EP4,
SDK2, RPL38, NHERF1, ENSG00000266036, MIR3615, MIF4GD, TMEM94, MIR6785, UNC13D, FBF1, PRPSAP1, SNHG16, AC015802.4, AC015802.1, LOC122455342, ST6GALNAC1, LOC105274304, SNHG20, SCARNA16, MIR6516, ENSG00000267432, ENGASE, MIR4739, LINC02078, TBC1D16,
GAA, ENSG00000290024, CHMP6, TMEM105, MIR4740, FAAP100, NPLOC4, TSPAN10, MIR6786, AC139530.1, ENSG00000262660, MRPL12, SIRT7, MAFG-AS1, NOTUM, GPS1, RFNG, DUS1L, AC132872.1, LINC01970, HEXD, OGFOD3, NARF, NARF-AS2, ENSG00000262147,
MIR4525, METRNL, AC144831.1, AP001178.1, TYMS, ENSG00000176912, LPIN2, LINC01895, ZBTB14, MTCL1, AP001033.3, MIR7153, GNAL, PTPN2, ABHD3, TTC39C-AS1, CDH2, NOL4, DTNA, ATP5F1A, ZBTB7C, C18orf32, AC100778.3, MIR1539, SKA1,
ME2, C18orf54, STARD6, FECH, NARS1, SEC11C, LMAN1, RELCH, PIGN, BCL2, SERPINB5, SERPINB8, LOC105372165, TMX3, PTGR3, ZNF516, ZNF516-DT, SLC66A2, ADNP2, MADCAM1, BSG, ENSG00000267036, PALM, MISP, ENSG00000267530,
LOC101928450, PRTN3, KISS1R, AC004528.2, ENSG00000279753, POLR2E, GPX4, SBNO2, AC005330.1, AC005256.1, AC012615.1, AC005306.1, DOT1L, MIR4321, LMNB2, RNU6-993P, SGTA, ZNF77, SMIM24, TEKTIP1, ENSG00000266959, ENSG00000279590, TBXA2R, CACTIN-AS1, PIP5K1C,
NMRK2, CREB3L3, MYDGF, UHRF1, TINCR, ENSG00000233270, SAFB2, SAFB, ENSG00000267299, ALKBH7, GTF2F1, ENSG00000214347, MIR6790, TUBB4A, GPR108, MIR6791, ENSG00000268614, LRRC8E, FBN3, HNRNPM, ENSG00000279827, ZNF414, ZNF121, ZNF561, ZNF561-AS1,
PIN1, PIN1-DT, EIF3G, ICAM4, ICAM4-AS1, QTRT1, DNM2, MIR638, YIPF2, TIMM29, SMARCA4, ZNF653, ENSG00000267477, ECSIT, ELOF1, ZNF627, ENSG00000289985, ZNF700, ENSG00000267179, ZNF799, ENSG00000268744, ZNF443, ENSG00000268870, ENSG00000196826, ZNF564,
MAN2B1, WDR83, FBXW9, JUNB, PRDX2, THSD8, RTBDN-AS1, DNASE2, AC020934.2, GCDH, DAND5, NFIX, AC011446.3, ENSG00000267598, ENSG00000213253, BRME1, CC2D1A, MISP3, AC011509.3, ADGRE5, DDX39A, ADGRE2, SYDE1, BRD4, ENSG00000279198,
KLF2-DT, AC008764.2, NWD1, OCEL1, BABAM1, ENSG00000269307, ABHD8, CCDC194, TMEM221, PGLS, PGLS-DT, MAP1S, RPS18P13, IFI30, LSM4, UPF1, COPE, DDX49, ENSG00000288837, SUGP1, MAU2, PBX4, ATP13A1, ZNF429, ENSG00000269107,
ENSG00000283201, AC092329.4, C19orf12, ENSG00000289030, CCNE1, URI1, TSHZ3, ENSG00000267662, ENSG00000267475, AC008738.3, SCN1B, ENSG00000289845, DMKN, AD000090.1, KMT2B, ENSG00000279504, ZNF567, ENSG00000225975, ZNF585B, PPP1R14A, YIF1B, AC005625.1, GGN, SPRED3, CAPN12,
AC104534.1, SARS2, MRPS12, ENSG00000269172, ENSG00000213926, MIR4530, ENSG00000288770, PSMC4, PLD3, C19orf47, CYP2S1, DMAC2, MEGF8, CD177, PHLDB3, XRCC1, PINLYP, L34079.3, PLAUR, BCAM, FBXO46, AC074212.1, DMWD, TMEM160, ZC3H4,
MIR3190, MIR3191, LOC124904731, MEIS3, AC010519.1, TPRX1, GRWD1, MAMSTR, TULP2, TRPM4, SLC17A7, RPL13A, FCGRT, PRRG2, NOSIP, LOC105372435, FUZ, MIR4749, AC018766.1, ZNF473CR, ZNF473-AS1, ENSG00000287001, GARIN5A, EMC10, ENSG00000269403,
ENSG00000268889, ZNF613, ZNF766, ZNF611, ZNF28, ZNF468, ZNF761, TPM3P9, CACNG8, CACNG6, PPP1R12C, TNNI3, DNAAF3-AS1, AC010327.5, AC010327.7, PPP6R1, KMT5C, AC020922.4, RPL28, ZNF579, ZNF471, ZNF460, ZNF460-AS1, ZNF543, ZNF304

Transcription factor: KLF5 (KLF transcription factor 5)
